WAY-301678
Homo sapiens, Probes & Drugs

Targets (4):
- RORC (RAR related orphan receptor C): biochemical pActivity 4.55
- MAOA (monoamine oxidase A): biochemical pActivity 5.32
- MAOB (monoamine oxidase B): biochemical pActivity 6.46
- AMPC: biochemical pActivity 4.5
